Organism: Homo sapiens
Source: miEAA, miRWalk GO mature

microRNAs (15):
hsa-miR-335-5p hsa-miR-423-5p hsa-miR-26a-5p hsa-miR-19a-3p hsa-miR-26b-5p hsa-miR-192-5p hsa-miR-183-5p hsa-miR-296-3p hsa-miR-93-5p hsa-miR-215-5p hsa-miR-33b-5p hsa-miR-1-3p hsa-miR-758-3p hsa-miR-27a-3p hsa-miR-33a-5p

microRNA set: GO0006911 phagocytosis engulfment
